# H3K4me3 thymus mm9

Organism: Mus musculus
Source: Enrichr library ENCODE Histone Modifications 2015
Set type: genes marked by a histone modification in a cell type, from ChIP-seq
Resource: http://genome.ucsc.edu/ENCODE/downloads.html

Genes (2000):
0610039K10Rik, 1110038B12Rik, 1110038F14Rik, 1500009L16Rik, 1700001G11Rik, 1700008J07Rik, 1700020N18Rik, 1700025G04Rik, 1700028I16Rik, 1700056E22Rik, 1700065D16Rik, 1700101I11Rik, 1700120C14Rik, 1810034E14Rik, 1810044D09Rik, 1810062G17Rik, 2310001K24Rik, 2310009B15Rik, 2310015A10Rik, 2310022A10Rik, 2310033P09Rik, 2310034G01Rik, 2610008E11Rik, 2610035D17Rik, 2610306M01Rik,
2610318N02Rik, 2610507I01Rik, 2900005J15Rik, 2900041M22Rik, 2900097C17RIK, 3110001I22RIK, 3830408C21Rik, 4632415L05Rik, 4732416N19Rik, 4921536K21Rik, 4930404I05Rik, 4930429B21Rik, 4930455D15Rik, 4930520O04Rik, 4930555B11Rik, 4931440J10Rik, 4933404O12Rik, 4933421O10Rik, 4933427E11Rik, 5530601H04Rik, 5730405O15Rik, 5730455P16Rik, 5730522E02Rik, 5830416I19Rik, 6430571L13Rik,
9130008F23Rik, 9230116N13Rik, 9530082P21Rik, A330041J22Rik, A430093F15Rik, A930001C03Rik, A930015D03Rik, A930018P22Rik, A930024E05Rik, AA388235, Aars1, Abca1, Abcb10, Abcb6, Abcc3, Abcd2, Abcg4, Abhd14a, Abhd16a, Abraxas1, Abt1, Acadvl, Acan, Accs, Acer2,
Ccr9, Acot1, Acot2, Acot4, Acox1, Acox3, Actn2, Actr3b, Acvr1, Acvr1c, Acy1, Acyp2, Adam22, Adamts17, Adamtsl4, Adap2, Adgrb2, Adgrg2, Adgrg6, Adh5, Adi1, Adissp, Adora2b, Adra2a, Adra2b,
Adrb2, Aff1, Agfg2, Ago1, Agpat2, Ahr, AI317395, Aif1l, Aifm1, Aifm3, AK129341, Ak3, Akap5, Akap8l, Akr1e1, Aldh16a1, Aldh5a1, Aldh6a1, Alg14, Alkbh2, Alkbh3, Alpk1, Amdhd1, Ammecr1, Amz2,
Ank, Ankrd35, Ankrd39, Ankrd54, Antkmt, Antxr2, Anxa3, Anxa5, Ap3d1, Ap3m1, Apaf1, Apbb2, Apcdd1, Apobec3, Apoe, Aptx, Aqp3, Areg, Arf2, Arf4, Por, Arhgap11a, Arhgap18, Arhgap10, Arhgap28,
Arhgap29, Arhgap35, Arhgdig, Arhgef12, Arhgef16, Arhgef3, Arhgef37, Arhgef39, Arid3c, Arih1, Arl14ep, Arl6, Arl5b, Arl6ip4, Armc10, Armc3, Armc6, Armcx4, Armh3, Arpc3, Arpin, Arsi, Art5, Arx, Asb1,
Ascc2, Ascl4, Asns, Asrgl1, Aste1, Atad1, Atat1, Atf6, Atf7, Atf7ip, Atg14, Atg2b, Atg4b, Atg4c, Atox1, Atp1b2, Atp5mj, Atp5pf, Atp6v1e1, Atp6v1h, Atxn10, Atxn7, B230119M05Rik, B230208H11Rik, B3glct,
B4galt7, B930059L03Rik, Bag2, Bahcc1, Bambi, Batf, Baz1a, BB031773, Bbs12, Bbs4, Bbs5, BC002163, BC003331, BC005561, BC005764, BC021614, BC022687, BC023829, BC030307, BC031181, BC051142, BC053749, BC068157, Bcar3, Bcl2l1,
Bhlhe41, Bik, Bkgd, Bloc1s5, Bltp3a, Bmf, Bmi1, Bms1, Bmyc, Bola3, Bpgm, Bpnt1, Brf2, Brms1, Bscl2, Bsn, Bst2, Btbd8, C030037D09Rik, C130021I20Rik, C2cd4c, Ca13, Ca5b, Ca8, Cacnb1,
Cacnb2, Calcrl, Camk1, Camkmt, Camta2, Cap2, Capn5, Capns1, Caprin2, Card19, Carinh, Casd1, Caskin1, Casp8ap2, Castor1, Cav2, Cbarp, Cbx5, Cbx7, Cby1, Cc2d1a, Ccdc112, Ccdc117, Ccdc122, Ccdc124,
Ccdc158, Ccdc159, Ccdc28b, Ccdc43, Ccdc51, Ccdc66, Ccdc86, Ccdc88a, Ccdc9, Ccn1, Ccnb2, Ccne2, Ccng1, Ccp110, Ccs, Ccz1, Cd1d2, Cd274, Cd28, Cd46, Cd55, Cd69, Cd79b, Cdc14b, Cdc16,
Cdc37, Cdc37l1, Cdc5l, Cdc6, Cdk5rap1, Cdk5rap2, Cdkal1, Cdkl1, Cebpzos, Celf6, Cemip2, Cenatac, Cenpk, Cenpt, Cenpu, Cenpw, Cep112, Cep162, Cep250, Cep41, Cep63, Cep70, Cers1, Cers6, Cetn2,
Cetn3, Cfap299, Cfap300, Cfap36, Cfap410, Cfap43, Cfap68, Cfdp1, Cgas, Cgref1, Cgrrf1, Chac1, Chchd3, Chchd5, Chmp2b, Chst1, Chst2, Churc1, Cib2, Cimip5, Cipc, Cirbp, Cisd3, Cish, Ciz1,
Cklf, Clcn6, Cldn23, Cldn34c1, Clic1, Clip3, Clmb, Cltb, Cluh, Cmtr2, Cnih3, Cnksr2, Cnnm2, Ccr4, Cnr1, Cnst, Cntln, Col27a1, Col5a1, Commd1, Commd10, Commd2, Comtd1, Copb1, Copb2,
Cope, Copg2, Coprs, Cops2, Copz1, Coq7, Cox19, Cox7a1, Coxfa4, Coxfa4l3, Cpeb1, Cpeb2, Cplane1, Cpne5, Cpped1, Cpt2, Cpxm1, Creb3l1, Crim1, Crip2, Crnde, Crot, Crtc1, Cs, Csnk1a1,
Csnk2a2, Csrnp2, Cstf2, Cstpp1, Ctc1, Ctdsp2, Ctse, Ctsl, Ctsz, Cttnbp2nl, Cuedc2, Cuta, Cwf19l2, Cxcl1, Cxcl10, Cxxc1, Cyb5a, Cyb5b, Cyb5r3, Cybrd1, Cyp20a1, Cyp2j9, Cyp4f13, Cyp4f16, Cyp51,
Cysltr2, D130017N08Rik, D17H6S53E, D430041D05Rik, D5Ertd605e, D630045J12Rik, Dact1, Dag1, Dagla, Dapk1, Dazap2, Dcbld2, Dcdc2a, Dchs1, Dclk2, Dcps, Dctpp1, Dcun1d2, Dcun1d5, Dcxr, Ddit3, Ddx25, Ddx46, Dedd, Degs1,
Degs2, Dennd2a, Denr, Depdc7, Deptor, Dera, Det1, Dgat1, Dgka, Dglucy, Dhdds, Dhdh, Dhfr, Dhrs11, Dhtkd1, Dhx30, Dhx33, Dhx37, Dhx38, Diaph3, Dipk1b, Dlat, Dlg3, Dlg4, Dll1,
Dmac2, Dmap1, Dmc1, Dmxl2, Dnaaf11, Dnaaf3, Dnaaf4, Dnaaf8, Dnai3, Dnaja2, Dnajb6, Dnajc11, Dnajc12, Dnajc16, Dnajc2, Dnajc28, Dnajc6, Dnm1, Dnm3, Dnmbp, Dnttip2, Dock1, Dock2, Dock6, Dock7,
Dpagt1, Dph2, Dph6, Dpp7, Dpp8, Dpy19l1, Dpy19l4, Dpyd, Dstn, Dusp23, Dusp9, Dvl2, Dym, Dync1li2, Dync2li1, Dyrk3, Dzip1, E130304I02Rik, E2f5, E330020D12Rik, E530011L22Rik, Eaf2, Ebag9, Ech1, Echdc1,
Edc3, Edc4, Eef1akmt2, Efcab12, Efcab7, Efhc2, Efna4, Efnb1, Egr4, Ehbp1, Ehd1, Ehmt1, Eid2, Eif2ak2, Eif2b1, Eif2s3y, Eif3c, Elapor2, Elf1, Ell3, Elovl2, Elp6, Emc9, En2, Endog,
Enkd1, Eno4, Enox2, Epha1, Epha3, Ephb3, Ephx3, Epm2a, Eps8l2, Ercc3, Erfe, Ergic2, Eri3, Ern1, Esco1, Espl1, Espn, Esr1, Esr2, Etfbkmt, Ethe1, Etv5, Evc, Evpl, Exoc3l4,
Exoc4, Extl1, F11r, F2r, F2rl3, F3, F8a, Faap100, Faap24, Fadd, Fads6, Fam133b, Fam13a, Fam168a, Fam171b, Fam184a, Fam20a, Fam216a, Fam89a, Fanci, Fars2, Farsa, Farsb, Fbrsl1, Fbxl21,
Fbxl3, Fbxo10, Fbxo25, Fbxo41, Fbxo43, Fbxw11, Fbxw4, Fbxw8, Fbxw9, Fchsd1, Fchsd2, Fgf13, Fgr, Fhdc1, Fhit, Fhl4, Fhod1, Ficd, Firre, Fis1, Fjx1, Fkbp14, Fkbp1b, Fkbp4, Fkbpl,
Flad1, Flt3l, Flywch2, Fmnl1, Fndc4, Fntb, Fosl1, Foxc2, Foxd2os, Foxn1, Foxred2, Fra10ac1, Frem2, Frmd3, Frmd8, Frrs1l, Frs2, Fry, Frzb, Fsd1l, FUT10, Fut8, Fzd2, Fzd7, Fzd9,
Fzr1, G6pdx, Gabarapl1, Gabre, Galc, Galnt14, Ganc, Garem1, Gata3un, Gbf1, Gbp2, Gcat, Gcc1, Gcfc2, Gch1, Rgs16, Gdf1, Gemin7, Gemin8, Gfod2, Gfra1, Gfus, Ggnbp1, Gins3, Gipc2,
Gipc3, Gja3, Gk5, Glipr2, Glis1, Glp1r, Gm10390, Gm10778, Gm11992, Gm12522, Gm13031, Gm14169, Gm14379, Gm16386, Gm16894, Gm1720, Gm20257, Gm20556, Gm5124, Gm5148, Gm9895, Gmds, Gnao1, Gnaz, Gnb4,
Gnptab, Golim4, Gorab, Gosr1, Gpaa1, Gpat3, Gpatch3, Gpc2, Gphr, Gpr156, Gpr18, Gpr27, Gpr3, Gpr68, Gpr83, Gprasp3, Gprc5a, Gprin3, Gps2, Gpt2, Gramd2b, Grap, Grina, Grk3, Grsf1,
Grwd1, Gsc, Gsdme, Gse1, Gss, Gsta4, Gstm5, Gstm7, Gsto2, Gstp1, Gstz1, Gtf2a1, Gtf2f1, Gtf2f2, Gtpbp10, Gtpbp4, Gucy1a2, Gulo, Gusb, Gyg1, H2-Ab1, H2-T24, H2ac10, H2ac12, H2ac22,
H2ac6, H2bc13, H2bc15, H2bc27, H2bc7, H2bc9, H3c2, H3c3, H3c4, H3c6, H3c8, Haao, Hadha, Haghl, Haus2, Hccs, Hcn3, Hdac11, Hdac8, Hdhd3, Heatr3, Hells, Helq, Helz, Hes2,
Hexa, Hfm1, Hic1, Hint3, Hmces, Hmcn1, Hnrnpdl, Hnrnpul1, Hpgd, Hps5, Hps6, Hpse, Hsbp1, Hscb, Hsf1, Hsh2d, Hspa12a, Hspa4l, Htr7, Htra1, Hus1, Hyal2, Ice2, Id4, Idh2,
Idh3a, Idi1, Ifit1bl2, Ifitm10, Ifitm3, Ift25, Ift52, Ift56, Ift57, Ift70b, Imp3, Ighmbp2, Ikzf2, Il10ra, Il12rb2, Il13ra1, Il20ra, Il27ra, Il4i1b, Il6ra, Il9r, Ildr1, Ilf2, Impact, Inava,
Ing4, Ing5, Ino80b, Ino80c, Inpp5b, Insl6, Insyn1, Ints9, Ipo13, Ipo7, Iqgap3, Irak1bp1, Irak4, Irf4, Irf6, Irf9, Irgm1, Irs1, Isg20, Isl2, Isoc2a, Isyna1, Itfg2, Itga1, Itga2,
Itga8, Itga9, Itgb4, Itpa, Itpk1, Itpkc, Itpripl1, Jam2, Jazf1, Jmjd1c, Jpt2, Kank4, Kansl2, Kash5, Kat5, Katnal1, Kbtbd12, Kbtbd4, Kbtbd6, Kbtbd7, Kcnb1, Kcng3, Kcnip2, Kcnj11, Kcnj8,
Kcnk5, Kdm3a, Kdr, Khnyn, Khsrp, Kif16b, Kif1b, Mpp1, Kif22, Kif24, Kif6, Klf16, Klf8, Klhl4, Klhl6, Klrg2, Kpna3, Krcc1, Kremen2, Krt18, Krt7, Krtcap2, Krtcap3, Ksr1, Ksr2,
Kyat3, L3mbtl1, Lag3, Lama5, Larp6, Lats2, Lca5l, Lcp2, Ldaf1, Ldhd, Ldlrad3, Lemd2, Letm1, LHFP, Lhpp, Lhx1os, Lhx2, Lin37, Lin7b, Liph, Lix1l, Lmln, Lpar1, Lpar4, Lpcat1,
Lrfn1, Lrif1, Lrig1, Lrpap1, Lrrc14, Lrrc23, Lrrc27, Lrrc3, Lrrc49, Lrrc57, Lrrc75b, Lrrc8c, Lrrfip1, Lrrk2, Lss, Ltbr, LTO1, Ly75, Lynx1, Lyrm1, Lyrm4, Lyrm7, Lysmd3, Macrod1, Mad2l1,
Mad2l2, Maff, Maged1, Magoh, Magohb, Mak16, Man2c1, Manea, Maneal, Map2, Map3k15, Map3k4, Map4k2, Map7d1, Map7d2, Map7d3, Mapk1ip1, Mapk1ip1l, Mapk7, Mapk8, Marchf8, Marchf9, Mark4, Marveld2, Matcap2,
Mbnl3, Mc5r, Mcm3, Mcm3ap, Mcm6, Mcmbp, Mcoln3, Mctp1, Mctp2, Mcur1, Mdga1, Mdh2, Me3, Med11, Med16, Med17, Meis3, Mertk, Hgf, Met, Metap1, Mettl13, Mettl15, Mettl18, Mettl4, Mfap1a,
Mfap1b, Mfn2, Mfng, Mfsd6, Mgat4b, Mgat5b, Mgst1, Mib1, Micu1, Mideas, Miga1, Mindy1, Mindy4, Minpp1, Mir1893, Mir1931, Mir1932, Mir212, Mir24-2, Mir3074-2, Mir330, Mir503hg, Mir5122, Mir5132, Mir5135,
Mir762, Mir99ahg, Mirlet7i, Mis18bp1, Miso1, Mix23, Mlh3, Mlkl, Mmadhc, Mmp11, Mme, Mmp15, Mob2, Mob3a, Mob3c, Mocos, Mon1b, Mospd1, Mospd3, Mpdz, Mpi, Mpzl1, Mpzl3, Mre11a, Mrm1,
Mrpl12, Mrpl16, Mrpl27, Mrpl42, Mrpl52, Mrps17, Mrps25, Mrps6, Mrtfb, Msl3l2, Msmo1, Msrb1, Msrb3, Mtfp1, Mtif2, Mtln, Mtmr10, Mtmr4, Mtmr7, Mtmr9, Mtpap, Mtrf1, Mtss2, Mturn, Mtx3,
Mxra7, Myadml2, Mybl2, Mycbpap, Myo19, Myo1d, Myo5b, Myo6, Myof, Myrf, Naa16, Naaa, Nadsyn1, Naga, Nap1l3, Napa, Napb, Napg, Nat8f4, Nat8l, Nav1, Naxe, Nbeal2, Nbn, Ncf4,
Nck1, Nckap1, Nckap1l, Ncoa5, Ncs1, Ndfip1, Ndst2, Ndufa10, Ndufa8, Ndufaf1, Ndufb10, Ndufb6, Ndufs5, Ndufs7, Nebl, Nectin2, Nek3, Nek5, Nek8, Nes, Nfam1, Nfatc2, Nfe2, Nfib, Nfkbid,
Nfkbie, Nfrkb, Nhej1, Nhlrc3, Nhsl1, Nid2, Nin, Ninj1, Nipal3, Nipal4, Nipsnap1, Nkapl, Nkd2, Nkiras2, Nlk, Nmb, Nmd3, Nme4, Nme6, Nmral1, Nmt1, Nmt2, Noc4l, Nod1, Nol10,
Nol3, Notch3, Npat, Npdc1, Nphp1, Nptx1, Nr1d1, Nr3c2, Nrarp, Nrg2, Nrp2, Nrtn, Nsfl1c, Nsl1, Nt5c, Ntaq1, Ntf5, Ntmt1, Ntn4, Nudt13, Nudt14, Nudt18, Nudt5, Nup107, Nup58,
Nup62, Nup98, Nusap1, Nutf2-ps1, Nvl, Oas1b, Oas3, Obi1, Odad4, Ofd1, Ogdhl, Ogfod3, Onecut3, Opn3, Optn, Orai1, Orc1, Orc6, Osbpl1a, Otud7b, Oxld1, P2rx2, P2rx4, P2ry1, P2ry14,
P2ry2, P3h2, Pacc1, Paf1, Paip1, Pak1ip1, Pak2, Paox, Papss2, Paqr4, Paqr5, Paqr7, Pard6b, Parg, Parp11, Parp2, Pawr, Paxbp1, Pbk, Pbx4, Pcca, Pcdhga10, Pcdhga5, Pcdhgb5, Pcdhgb6,
Pcgf6, Pcmtd2, Pctp, Pcyt2, Pdcd2, Pdcd2l, Pdcl3, Pde1c, Pde3b, Pde6d, Pde7b, Pdgfrb, Pdha1, Pdia5, Pdik1l, Pdk2, Pdk3, Pdk4, Pdlim3, Pdzd11, Peak1, Pear1, Peg12, Pelo, Pelp1,
Pepd, Per1, Per3, Pet100, Pex11a, Pex14, Pex6, Pfkfb3, Pgap2, Pgbd1, Pgcka1, Pgghg, Pggt1b, Pglyrp2, Pgm2, Pgpep1l, Phactr2, Phactr4, Pheta1, Phf1, Phf7, Phldb2, Phldb3, Phospho2, Phpt1,
Phtf1, Pias4, Pick1, Pigo, Pih1d1, Pik3ap1, Pim1, Pim3, Pkd1l3, Pkd2l2, Pkhd1l1, Pkp1, Pla2g15, Pla2r1, Plaat3, Plcb3, Plcl1, Pld1, Pld6, Plek2, Plekha1, Plekha3, Plekha8, Plin2, Plin3,
Plpp2, Plscr3, Plxna4, Pmf1, Pms1, Pnma1, Poc1a, Podxl, Pofut4, Poglut1, Poldip2, Pole4, Rpa2, Polr2e, Polr2f, Polr2i, Polr3b, Pon3, Pop4, Pop5, Ppara, Ppard, Pparg, Ppcs, Ppig,
Ppm1e, Ppm1g, Ppme1, Ppp1r10, Ppp1r12a, Ppp1r16a, Ppp1r1b, Ppp4r4, Ppp6r1, Pramel12, Prdm4, Prelid2, Prelid3a, Prep, Prf1, Prim1, Prkn, Prkra, Prob1, Prokr1, Prorp, Proser2, Prpf3, Prpf40a, Prr13,
Prr14, Prxl2a, Prxl2b, Prxl2c, Pskh1, Psma5, Psma7, Psmb7, Psmc5, Psmd12, Psmd4, Psmd6, Psme2, Psme3, Psmg2, Psmg3, Ptdss2, Ptges3l, Pgf, Ptpn13, Ptpn21, Ptpn6, Ptpre, Lars1, Ptpru,
Pts, Pvr, Pvt1, Pxmp4, Pycr1, Pygb, Pyroxd1, Qpctl, Qtrt1, Rab19, Rab20, Rab27a, Rab29, Rab33a, Rab39b, Rab3gap2, Rab5c, Rab6a, Rab6b, Rab9b, Rabggta, Rad23a, Rad9a, Rai14, Ramp3,
Rasa2, Rasl10a, Rasl11b, Rasl12, Rassf6, Raver1, Rbak, Rbfa, Rbm12b2, Rbm3os, Rbm43, Rbm44, Rbm48, Rbsn, Rcor3, Rdh12, Rere, Rex1bd, Rexo4, Rgl1, Rhbdl1, Rhbdl3, Rhoc, Rhod, Rhoq,
Rhou, Rhov, Rilpl1, Rilpl2, Rimklb, Rint1, Rmnd5b, Rnaseh2b, Rnd3, Rnf113a1, Rnf144a, Rnf144b, Rnf214, Rnf39, Rnls, Rora, Rp2, Rpe, Rprd2, Rps6ka5, Rps6kb2, Rps6kc1, Rrp12, Rrp36, Rsad1,
Rsph3b, Rsph9, Rsu1, Rtl6, Rtl8a, Rtl8b, Rtn4rl1, Rubcnl, Runx1t1, Rxylt1, S100a6, Sacm1l, Sae1, Samd10, Samd12, Samd14, Sash1, Sash3, Sav1, Scamp3, Scand1, Sccpdh, Scin, Scn1b, Sco2,
Scrn2, Sec11a, Sec11c, Sec13, Sec14l2, Selenoo, Sema4g, Sema6a, Sephs2, Septin11, Serpinb9, Sertad3, Setdb1, Aig1, Wbp4, Sgms1, Sgsh, Sgta, Sh2b2, Sh2b3, Sh3bp4, Sh3bp5, Sh3gl2, Sh3glb2, Sh3pxd2a,
Shank3, Shcbp1, Shcbp1l, Shisa2, Shisa4, Shisa5, Shisal2b, Shld2, Shoc2, Shpk, Shroom2, Siah2, Siah3, Sigmar1, Sipa1l1, Skap2, Slc14a1, Slc16a3, Slc16a6, Slc16a9, Slc17a5, Slc17a9, Slc18b1, Slc1a1, Slc22a23,
Slc22a5, Slc25a17, Slc25a27, Slc25a3, Slc25a4, Slc25a44, Slc25a46, Slc29a3, Slc2a12, Slc2a4, Slc2a8, Slc33a2, Slc35a4, Slc35b1, Slc35b2, Slc35e3, Slc36a4, Nat2, Slc38a7, Slc41a1, Slc41a2, Slc43a3, Slc49a3, Slc60a2-ps2, Slc67a2,
Slc7a11, Slc7a4, Slc7a8, Slc9a1, Slc9a7, Slc9d1, Slco4c1, Slfn1, Slfn2, Smarcad1, Smim10l2a, Smim30, Smim5, Smim8, Smkr1-ps, Smtnl2, Smug1, Smyd3, Snai1, Snai3, Snapc2, Snapin, Snhg4, Snhg7, Snip1,
Snora78, Snord104, Snord49b, Snord55, Snrnp27, Snrnp35, Snrnp70, Snta1, Snx11, Snx17, Snx3, Snx33, Sobp, Socs4, Socs5, Sorcs2, Sox12, Sox7, Spaca1, Spag1, Spag16, Spart, Spata6l, Spata7, Spc24,
Spdya, Specc1, Spef2, Spire2, Spmap2l, Spns3, Sppl2a, Sprtn, Spry4, Sptlc2, Sqle, Srek1ip1, Srgap2, Srgap3, Srgn, Srprb, Srxn1, Ssh1, Ssh2, Ssh3, Ssr2, Ssr3, St3gal6, St6galnac3, Stam2,
Stamos, Stap1, Stard13, Stard4, Stat2, Stc2, Steap1, Stk39, Stn1, Stox1, Stpg2, Stt3a, Stx11, Stx1a, Stxbp1, Sugct, Sugp2, Supt5, Supv3l1, Surf1, Surf2, Surf6, Suv39h2, Sv2a, Syde2,
Syn1, Syndig1l, Synj1, Synm, Sypl1, Sypl2, Syt12, Syt14, Syt7, Tab1, Taf2, Taf4b, Tagap1, Tagln2, Tagln3, Tatdn2, Tbc1d13, Tbc1d24, Tbc1d8b, Tbcb, Tbce, Tbl1x, Tbl2, Tbrg4, Tcea3,
Tcf19, Tcf25, Tcn2, Tcp1, Tcp11l2, Tcta, Tctn3, Tead4, Tef, Polk, Tent5b, Terc, Tert, Tex26, Tex9, Tfb1m, Tfcp2, Tfe3, Tgfbrap1, Tgoln1, Them4, Themis2, Thoc2, Thoc3, Thoc6,
Thsd1, Thtpa, Tial1, Tiam2, Ticam1, Timm17b, Timm44, Tjp1, Tlcd5, Tle2, Tlr2, Tlr4, Tlr5, Tma16, Tmbim4, Tmc7, Tmed1, Tmed7, Tmeff2, Tmem120a, Tmem126a, Tmem129, Tmem131, Tmem132a, Tmem14a,
Tmem151a, Tmem158, Tmem170, Tmem170b, Tmem205, Tmem214, Tmem37, Tmem41b, Tmem42, Tmem43, Tmem50a, Tmem50b, Tmem53, Tmem64, Tmem67, Tmem68, Tmem69, Tmtc2, Tnfrsf13c, Tnfrsf14, Tnfrsf18, Tnfrsf21, Tnfrsf23, Tnfsf10, Tnfsf8,
Tnfsf9, Tnk2, Tnrc6c, Tom1l2, Tomm34, Top2b, Tor1b, Tpcn2, Tpd52l1, Tpd52l2, Trank1, Trappc2b, Trappc3, Trdmt1, Trex1, Trf, Trim28, Trim9, Trio, Triqk, Trmt10b, Trmt10c, Trmt11, Trmt1l, Trmt2b,
Trmt5, Tro, Trp53bp1, Trp53i13, Trp53inp2, Trps1, Tshz2, Tshz3, Tsn, Tspan14, Tspan15, Tspan31, Tspan4, Ttc1, Ttc32, Ttc39c, Ttf2, Ttll9, Tuba8, Tubb2a, Tubb2b, Tubb3, Tubb6, Tube1, Tubgcp3,
Tubgcp6, Tufm, Txndc11, Txnl1, Txnrd2, Txnrd3, Uba2, Ube2l6, Ube2n, Ube3d, Ubfd1, Ubiad1, Ubr2, Ubr4, Ubxn8, Uckl1, Ufsp1, Umps, Unc119, Unc5c, Unk, Uqcc1, Uqcc2, Usp1, Usp10,
Usp3, Usp30, Usp31, Usp39, Usp53, Ust, Utp11, Utp15, Utp20, Utp3, Vac14, Vamp4, Vat1, Vav2, Vcf2, Vcl, Vegfc, Vkorc1, Vma22, Vmac, Vps37c, Vps39, Vps51, Vrk3, Vta1,
Vti1a, Wac, Wars1, Wasf2, Wdfy3, Wdr1, Wdr12, Wdr31, Wdr44, Wdr45, Wdr46, Wdr48, Wdr91, Wdsub1, Wee1, Wipi1, Wnk2, Wnt10a, Wnt11, Wrap53, Wrap73, Xaf1, Xkr6, Xpnpep3, Xpo1,
Xpo5, Xpo6, Yap1, Ydjc, Yju2, Yju2b, Ypel1, Ypel3, Ythdc2, Ywhaq, Zbed3, Zbp1, Zbtb16, Zbtb43, Zbtb44, Zbtb45, Zbtb7c, Zc3h13, Zc3hav1l, Zcchc14, Zdhhc1, Zdhhc20, Zdhhc7, Zfand1, Zfand5,
Zfhx2, Zfp1008, Zfp108, Zfp109, Zfp11, Zfp111, Zfp128, Zfp13, Zfp133-ps, Zfp142, Zfp146, Zfp184, Zfp202, Zfp229, Zfp248, Zfp3, Zfp316, Zfp334, Zfp346, Zfp354a, Zfp383, Zfp385a, Zfp389, Zfp397, Zfp40,
Zfp410, Zfp414, Zfp418, Zfp446, Zfp451, Zfp457, Zfp458, Zfp459, Zfp473, Zfp512, Zfp512b, Zfp551, Zfp553, Zfp558, Zfp563, Zfp568, Zfp572, Zfp575, Zfp59, Zfp60, Zfp612, Zfp619, Zfp62, Zfp641, Zfp65,
Zfp688, Zfp704, Zfp709, Zfp729a, Zfp738, Zfp759, Zfp760, Zfp770, Zfp783, Zfp784, Zfp786, Zfp799, Zfp810, Zfp820, Zfp839, Zfp850, Zfp879, Zfp935, Zfp938, Zfp939, Zfp940, Zfp945, Zfp947, Zfp948, Zfp963,
Zfp964, Zfp974, Zfp975, Zfp983, Zfp994, Zfpl1, Zfr2, Zfx, Zfyve1, Zkscan16, Zkscan5, Zkscan6, Zmynd15, Znrd2, Zpbp, Zranb2, Zranb3, Zscan22, Zscan26, Zswim5, Zswim9, Zup1, Zwint, Zyg11a
